Transcription factor: GATA2 (GATA binding protein 2)
Species: Homo sapiens
Database: ChEA3 tissue library, liver
Content: genes co-expressed with the factor in samples of this tissue

Co-expressed genes (300):
NEUROG2, DMRTA2, GBX2, PHF19, CBX2, OXCT1, HASPIN, AVPR2, RRP1B, RP11-546B8.6, MYPN, L1CAM, ADCY3, KRT81, NUP188, FAM78A, HOXA11, LRP8, GRIN2D, YBX1, CDKN2A, FLNA, PRPF8, GPR156, CHAF1A,
CCDC77, RCC2, RP11-849F2.7, TCOF1, BASP1, AE000658.25, CDK5R2, SLC6A6, PRKX, FOXM1, PFAS, KCNJ12, SHISAL1, LHX5, LMO1, CLSPN, RP11-428O23.1, MGAT5B, CAD, LARP1, TLX3, BRPF1, UHRF1, RP11-350O14.18, RIMS4,
NONO, NPY4R2, EFTUD2, NPY4R, CITED1, RABL6, PAX4, NCOR2, SF3A1, CHRNA9, LRFN4, HR, NPTX1, DNMT1, PDCL, TKT, NCAPD2, QRFP, CDC6, PSMC3IP, STXBP1, GABRQ, SLC7A5, DDX23, GCN1,
CAMSAP1, FIBCD1, GEMIN4, HCN2, NMNAT2, AKR1B1, FOXL2, ELF4, CDC25A, HOXC5, AC024162.2, HNRNPAB, INCENP, GTSE1, FOXL2NB, KSR1, CHAF1B, SIX2, CTD-2161E19.1, PRKDC, MYO10, CDYL, ABL1, DPY19L2P5, TMEM250,
QSOX2, LDHB, PWP2, ANKRD13B, HCFC1, HOXA5, POP1, HOXA10, RAD51L3-RFFL, KIF23, PLCD3, CDC45, RAD21, SENP3, DCAF13P2, MCM6, KIF4A, USP5, RP11-161H23.10, BCAR3, MICB, CDCA4, E2F3, CYCSP6, TLE3,
CHD3, RGS20, ORC1, JPH3, ATP1A3, HOXC13, MSN, KRT9, GALNT6, SPATS2, TSR1, HOXC9, ANKRD63, RSPH4A, CDC25B, MCM2, LMNB2, TRIP13, MYBL2, TICRR, STIP1, GNL3L, NUP205, NUP210, DHX37,
CCT5, CHD8, LMNB1, LAS1L, KIF18B, BARHL1, CIT, HROB, RLIM, SHCBP1, PCNT, TWNK, EXOSC2, BMP6, EXO1, PFKM, WBP11, RP11-564D11.3, RAD51, DLX3, KIAA1549, PKM, RFWD3, PDGFRB, SENP1,
FOXK1, PKN3, NPM1, KIF14, HOXA6, ZMYND19, KIF7, HJURP, RACGAP1, POLR2A, PRRC2B, MTA2, PGAM5, DYNC1H1, SMIM10, ADAMTS18, SF3B3, YBX3, MNX1, PRR11, LBX1, KIF20A, CEP128, GPRIN1, TROAP,
SART3, RP1-290F12.3, IGFL1P1, STIL, ABCB9, NOTCH1, RAX, RP11-31H15.2, DTL, PITX1, NSUN2, KIAA0319, RP11-1H8.4, RP1-85D24.1, NACC1, FOXO6, AC090094.1, GAS2L1, SMCR8, DHX30, TLE2, AFAP1, RPS20P31, MMRN1, TRAIP,
GEMIN5, PRSS21, DHX8, RTL6, NUP93, TRABD2A, HMGXB3, NDOR1, BUB1B, HOXC6, EGFL7, PRRC2A, KLHL18, WDR76, HSPD1P16, RPL8, APLN, HOXA9, GSG1L2, TEAD4, SKA3, KIF3C, TP53BP1, EPRS1, LLNLR-271C9.1,
MED12, TSSK5P, BICD2, KMT5AP1, SERBP1, MCM10, LHX4, CHRM4, LARS1, CEP55, RP11-718M20.5, ARHGAP39, SMIM45, ANP32A, GINS3, CIZ1, EPHA5, PXN, MCM4, FNDC10, NEIL3, KIF24, ITPR1, WDR4, NCAPG2,
UCK2, ASF1B, CRYBA2, SEC13P1, SET, E2F7, CENPO, PLCB3, KNSTRN, ALYREF, ARHGAP11A, FANCA, MSH2, ICAM5, UGT1A7, SPINK6, MAML1, TCERG1, MYOF, HUWE1, PCYOX1L, ODAD2, NOP2, RP11-666O2.4, ZNF8-ERVK3-1
